tumor necrosis factor receptor superfamily binding
Drosophila melanogaster, Gene Ontology annotations

Binding to a member of the tumor necrosis factor receptor superfamily.

Identifier: GO:0032813
Synonyms: TNF receptor superfamily binding
Parent terms: is a cytokine receptor binding
Child terms with annotated genes: death receptor binding (1); tumor necrosis factor receptor binding (2)
Aspect: molecular function
Evidence codes: IDA direct assay; IMP mutant phenotype; ISS sequence or structural similarity

Genes annotated directly (2):
- egr (eiger): enables, IDA (has input wgn) PMID:12084706; IMP PMID:12176339; ISS PMID:12065414
- Traf6 (TNF-receptor-associated factor 6): enables, IDA (has input wgn) PMID:12894227; IDA (has input grnd) PMID:25874673

Further genes annotated to more specific terms (1):
Fadd
